autosomal dominant intellectual developmental disorder
Mus musculus, Alliance of Genome Resources disease annotations

A intellectual disability characterized by an autosomal dominant inheritance pattern.

Identifier: DOID:0060307
Synonyms: autosomal dominant intellectual disability; autosomal dominant mental retardation; autosomal dominant non-syndromic intellectual disability; autosomal dominant non-syndromic mental retardation
Parent terms: is a autosomal dominant disease; is a intellectual disability
Child terms with annotated genes: Koolen de Vries syndrome (2); Bryant-Li-Bhoj neurodevelopmental syndrome (16); developmental delay, dysmorphic facies, and brain anomalies (1); autosomal dominant intellectual developmental disorder 57 (1); autosomal dominant intellectual developmental disorder 58 (1); autosomal dominant intellectual developmental disorder 59 (1); autosomal dominant intellectual developmental disorder 61 (1); autosomal dominant intellectual developmental disorder 62 (1); autosomal dominant intellectual developmental disorder 63 with macrocephaly (1); autosomal dominant intellectual developmental disorder 64 (1); autosomal dominant intellectual developmental disorder 65 (1); autosomal dominant intellectual developmental disorder 66 (1); autosomal dominant intellectual developmental disorder 67 (1); autosomal dominant intellectual developmental disorder 68 (1); autosomal dominant intellectual developmental disorder 69 (1); autosomal dominant intellectual developmental disorder 70 (1); autosomal dominant intellectual developmental disorder 71 with behavioral abnormalities (1); autosomal dominant intellectual developmental disorder 72 (1); autosomal dominant intellectual developmental disorder 73 (1); autosomal dominant intellectual developmental disorder 74 (1); autosomal dominant intellectual developmental disorder 75 (1); autosomal dominant intellectual developmental disorder type FRA12A (1); autosomal dominant intellectual developmental disorder 60 with seizures (1); intellectual developmental disorder with dysmorphic facies and behavioral abnormalities (1); neurodevelopmental disorder with or without autism or seizures (1); neurodevelopmental disorder with speech delay, movement abnormalities, and seizures (1); intellectual developmental disorder with seizures and dysmorphic facies (1); autosomal dominant intellectual developmental disorder 1 (1); autosomal dominant intellectual developmental disorder 3 (1); autosomal dominant intellectual developmental disorder 5 (1); autosomal dominant intellectual developmental disorder 6 (1); autosomal dominant intellectual developmental disorder 7 (1); autosomal dominant neurodevelopmental disorder with or without hyperkinetic movements and seizures (1); NESCAV syndrome (1); autosomal dominant intellectual developmental disorder 10 (1); autosomal dominant intellectual developmental disorder 11 (1); Schuurs-Hoeijmakers syndrome (1); GAND syndrome (1); autosomal dominant intellectual developmental disorder 19 (1); neurodevelopmental disorder with hypotonia, stereotypic hand movements, and impaired language (1); autosomal dominant intellectual developmental disorder 21 (2); autosomal dominant intellectual developmental disorder 22 (1); autosomal dominant intellectual developmental disorder 23 (1); Vulto-van Silfout-de Vries syndrome (1); Xia-Gibbs syndrome (1); autosomal dominant intellectual developmental disorder 26 (1); Coffin-Siris syndrome 9 (1); Helsmoortel-Van Der Aa syndrome (1); autosomal dominant intellectual developmental disorder 29 (1); autosomal dominant intellectual developmental disorder 30 (1); autosomal dominant intellectual developmental disorder 31 (1); Arboleda-Tham syndrome (1); autosomal dominant intellectual developmental disorder 33 (1); autosomal dominant intellectual developmental disorder 34 (1); autosomal dominant intellectual developmental disorder 35 (1); autosomal dominant intellectual developmental disorder 36 (1); White-Sutton syndrome (1); autosomal dominant intellectual developmental disorder 38 (1); autosomal dominant intellectual developmental disorder 39 (1); neurodevelopmental disorder with hypotonia, impaired language, and dysmorphic features (1)
Evidence codes: IEA electronic annotation; TAS traceable author statement

Associated genes (5):
- Ppfia3 (protein tyrosine phosphatase, receptor type, f polypeptide (PTPRF), interacting protein (liprin), alpha 3): implicated via orthology, IEA based on PPFIA3 (Hsa)
- Auts2 (autism susceptibility candidate 2): implicated, TAS (Auts2<tm1.1Dare>) PMID:25519132
- Zbtb18 (zinc finger and BTB domain containing 18): implicated, TAS (Zbtb18<tm1.1Nda>) PMID:22095278
- Ppp2r5c (protein phosphatase 2, regulatory subunit B', gamma): implicated via orthology, IEA based on PPP2R5C (Hsa)
- Mbd5 (methyl-CpG binding domain protein 5): implicated, TAS (Mbd5<Gt(Ayu21-B205)Imeg>) PMID:25001218

Further genes annotated to more specific terms (143):
Adnp, Ahdc1, Ap2m1, Arid1a, Arid1b, Arid2, Ash1l, Atp2b1, Atxn7l3, Bicra, Bptf, Cacna1c, Cacng2, Camk2a, Camk2b, Camk2g, Cdh15, Cert1, Champ1, Chd1, Chd3, Chd4, Cic, Cltc, Ctcf,
Ctcfl, Ctnnb1, Cul3, Deaf1, Dhx30, Dhx9, Dip2b, Dlg4, Dpf2, Dpp6, Dyrk1a, Eef1a2, Epb41l1, Fbxo11, Fbxw7, Fem1b, Frmd3, Frmd5, Gatad2b, Gnb1, Gria1, Grin1, Grin2b, H3c1, H3c10,
H3c11, H3c13, H3c14, H3c15, H3c2, H3c3, H3c4, H3c6, H3c7, H3c8, H3f3a, H3f3b, H3f3c, H3f4, Hivep2, Hnrnpc, Ints6, Kansl1, Kansl1l, Kat6a, Kcnk3, Kcnq5, Kdm2b, Kdm4b, Kif1a,
Klhl20, Kmt2b, Kmt5b, Lman2l, Lrrc7, Mark2, Med13, Mef2c, Myt1l, Naa15, Nfe2l2, Nus1, Pacs1, Phf10, Pip5k1c, Pogz, Ppp2r1a, Ppp2r5d, Psmc3, Psmc5, Pum1, Pura, Rab11b, Rac1, Rac2,
Rac3, Rfx7, Ring1, Rnf2, Set, Setbp1, Setd1a, Setd1b, Setd2, Setd5, Sin3a, Smarca4, Smarcb1, Smarcc1, Smarcc2, Smarcd1, Smarcd2, Smarcd3, Smarce1, Sox11, Sox4, Srrm2, Srsf1, Stag1, Supt16,
Syngap1, Taf4, Tanc1, Tanc2, Tbl1xr1, Tlk2, Tnpo1, Tnpo2, Tra2b, Trio, Trip12, U2af2, Ubr5, Unc13a, Ywhaz, Yy1, Zfp292, Zmynd11
